response to mitotic cell cycle spindle assembly checkpoint signaling
Aspergillus nidulans FGSC A4, Gene Ontology annotations

A process that occurs in response to signals generated as a result of mitotic cell cycle spindle assembly checkpoint signaling.

Identifier: GO:0072479
Synonyms: mitotic cell cycle spindle assembly checkpoint effector process; response to signal involved in mitotic cell cycle spindle assembly checkpoint
Parent terms: is a response to mitotic spindle checkpoint signaling; is a response to spindle assembly checkpoint signaling
Child terms with annotated genes: positive regulation of mitotic sister chromatid biorientation (2)
Aspect: biological process
Evidence codes: IEA electronic annotation

Genes annotated directly (2):
- cdcA (phosphoprotein phosphatase CDC14): involved in, IEA
- ANIA_05815 (aurora family serine/threonine-protein kinase): involved in, IEA
